Set: Hypogonadism retinitis pigmentosa
Species: Homo sapiens
Database: Enrichr library Rare Diseases GeneRIF Gene Lists
Set type: genes associated with a disease
Resource: https://www.ncbi.nlm.nih.gov/gene/about-generif

Genes (10):
- ALMS1 (ALMS1 centrosome and basal body associated protein)
- ARL6 (ARF like GTPase 6)
- BBIP1 (BBSome interacting protein 1)
- BBS1 (Bardet-Biedl syndrome 1)
- BBS10 (Bardet-Biedl syndrome 10)
- BBS2 (Bardet-Biedl syndrome 2)
- CFAP418 (cilia and flagella associated protein 418)
- IFT172 (intraflagellar transport 172)
- MKKS (MKKS centrosomal shuttling protein)
- TRIM32 (tripartite motif containing 32)
